# maintenance of protein location in cell cortex of cell tip

Organism: Nakaseomyces glabratus CBS 138
Source: Gene Ontology annotations
Aspect: biological process
Evidence codes: IEA electronic annotation

A process in which a protein or protein complex is maintained in a specific location in the cell cortex of a cell tip, and is prevented from moving elsewhere. The cell cortex of a cell tip is the region directly beneath the plasma membrane at either end of the longest axis of a cylindrical or elongated cell.

Genes annotated directly (2):
- CBK1 (serine/threonine protein kinase CBK1): acts upstream of or within, IEA
- CAGL0M04565g: acts upstream of or within, IEA

Identifier: GO:0097248
Parent terms: is a maintenance of protein location in cell cortex
